# Torin2

Organism: Homo sapiens
Source: KEA3, KinomeScan library
Content: kinases bound by a drug in KINOMEscan assays

Kinases bound (32):
CLK2, MP2K4, ERBB3, FLT3, JAK1, CSF1R, CSNK2A2, PIK3CG, PIK3CA, TTK, NUAK2, PI4KB, MAP3K7, MTOR, MK13, HIPK4, PIK3CB, CLK1, MAPK15, PI42C, MELK, PIK3C2G, IRAK3, MAP3K19, TYK2,
PIK3CD, PGFRB, CSNK1E, PIK3C2B, MKNK2, CLK4, MKNK1
